Disease: thrombocytopenia 13, syndromic
Species: Homo sapiens
Database: GenCC gene-disease validity submissions
Identifier: MONDO:0958333

Genes (1):
- GALE (UDP-galactose-4-epimerase): strong (autosomal recessive, PanelApp Australia) PMID:9700591 PMID:27604308
